Gene list: MIDBRAIN
Species: Homo sapiens
Database: Enrichr library TISSUES Curated 2025
Set type: genes or proteins expressed in a tissue or cell type
Resource: https://tissues.jensenlab.org/Search

Genes (73):
CHRNB3, KLHL35, ANKRD42, VMA22, ADCY8, SOX14, RASGEF1A, KIF1B, UBE2F, ZSCAN1, S1PR1, ANGPT2, CALB1, SLC7A8, OMA1, UFL1, ABHD5, HPGDS, BMPR2, CHRNA6, TDRD5, LSM1, EFS, C1QTNF3, MLH1,
RBM4B, ANO10, GFRA1, SPRY2, AZIN2, LMBRD1, JMY, ATIC, ROM1, NOTO, EVL, NDUFS1, SLC16A4, GM2A, SLC18A2, KCTD18, RBP7, GBGT1, CANT1, ZNF442, TARDBP, AKAP8L, MAPKAP1, PRNP, THAP10,
ZNF584, RSL1D1, VASP, TOR1A, PIP4P1, COX10, PTPRR, EML2, TAF13, ZNF439, TRAF1, KCNMA1, ZNG1B, SUN1, GFRA3, ZNF34, SDHA, DCTN6, LANCL3, UBE4B, TMEM220, KLF4, PDE4C
